Organism: Homo sapiens
Source: miEAA, miRTarBase mature

microRNAs (79):
hsa-miR-10a-5p, hsa-miR-10b-5p, hsa-miR-1199-5p, hsa-miR-1238-5p, hsa-miR-1275, hsa-miR-1296-3p, hsa-miR-137-3p, hsa-miR-151a-5p, hsa-miR-151b, hsa-miR-153-5p, hsa-miR-16-5p, hsa-miR-183-5p, hsa-miR-193b-3p, hsa-miR-196a-5p, hsa-miR-205-5p, hsa-miR-2113, hsa-miR-25-3p, hsa-miR-3121-5p, hsa-miR-3131, hsa-miR-32-5p, hsa-miR-3202, hsa-miR-324-3p, hsa-miR-340-5p, hsa-miR-3613-3p, hsa-miR-363-3p,
hsa-miR-367-3p, hsa-miR-3943, hsa-miR-4254, hsa-miR-4263, hsa-miR-4271, hsa-miR-4303, hsa-miR-4308, hsa-miR-4422, hsa-miR-4423-3p, hsa-miR-4447, hsa-miR-4472, hsa-miR-4481, hsa-miR-4525, hsa-miR-4658, hsa-miR-4665-5p, hsa-miR-4691-5p, hsa-miR-4723-5p, hsa-miR-4725-3p, hsa-miR-4745-5p, hsa-miR-4747-5p, hsa-miR-4758-5p, hsa-miR-4762-3p, hsa-miR-484, hsa-miR-495-3p, hsa-miR-500a-3p,
hsa-miR-5010-5p, hsa-miR-507, hsa-miR-5196-5p, hsa-miR-526b-5p, hsa-miR-550b-2-5p, hsa-miR-557, hsa-miR-5584-5p, hsa-miR-5688, hsa-miR-5695, hsa-miR-5698, hsa-miR-570-3p, hsa-miR-6077, hsa-miR-611, hsa-miR-625-5p, hsa-miR-651-3p, hsa-miR-671-5p, hsa-miR-6751-3p, hsa-miR-6779-3p, hsa-miR-6780b-5p, hsa-miR-6790-5p, hsa-miR-6792-3p, hsa-miR-6835-3p, hsa-miR-6870-5p, hsa-miR-6873-5p, hsa-miR-7-5p,
hsa-miR-7111-5p, hsa-miR-767-5p, hsa-miR-92a-3p, hsa-miR-92b-3p

microRNA set: UBE2Z
